Organism: Dictyostelium discoideum
Source: Gene Ontology annotations
Aspect: biological process
Evidence codes: IMP mutant phenotype

Genes annotated directly (5):
- dymA (dynamin like protein): involved in, IMP PMID:23679940; IMP PMID:9880338
- dlpB (dynamin like protein): acts upstream of or within, IMP PMID:23679940
- hd (Huntingtin family protein): acts upstream of or within, IMP PMID:21562226
- dlpA (dynamin like protein): acts upstream of or within, IMP PMID:23679940
- paxB (hypothetical protein): acts upstream of or within, IMP PMID:19065153

GO term: midbody abscission
The process by which the midbody, the cytoplasmic bridge that connects the two prospective daughter cells, is severed at the end of mitotic cytokinesis, resulting in two separate daughter cells.
Identifier: GO:0061952
Synonyms: cell separation during cytokinesis; cytokinetic abscission
Parent terms: is a membrane organization; is a mitotic cytokinetic process
